Phenotype: pheromone suppressed pumping defective
Species: Caenorhabditis elegans
Database: WormBase phenotype annotations
Description: Animals treated with pheromone do not exhibit a decrease in pumping rate similar to that observed for control animals.
Identifier: WBPhenotype:0001733
Parent terms: is a suppressed pharyngeal pumping defective

Genes whose perturbation gives this phenotype (6):
- 21ur-14233 (ncRNA): (allele) WBPaper00032082
- C02D4.9 (ncRNA): (allele) WBPaper00032082
- daf-1 (Cell surface receptor daf-1): (allele) WBPaper00032082
- daf-7 (Dauer larva development regulatory growth factor daf-7): (allele) WBPaper00032082
- ser-2 (G-protein coupled receptors family 1 profile domain-containing protein;Tyramine receptor Ser-2): (allele) WBPaper00032082
- tdc-1 (Tyrosine decarboxylase): (allele) WBPaper00032082
